Reep2
Mus musculus, miEAA, miRTarBase mature

microRNAs (4):
mmu-miR-136-5p, mmu-miR-15a-5p, mmu-miR-24-3p, mmu-miR-541-5p
